Organism: Homo sapiens
Source: Enrichr library CellMarker Augmented 2021
Set type: marker genes of a cell type
Resource: http://biocc.hrbmu.edu.cn/CellMarker/

Genes (97):
- PRSS1 (serine protease 1)
- AQP12A (aquaporin 12A)
- PDX1 (pancreatic and duodenal homeobox 1)
- GCK (glucokinase)
- GCG (glucagon)
- AMY2A (amylase alpha 2A)
- VGF (VGF nerve growth factor inducible)
- CELA3A (chymotrypsin like elastase 3A)
- RBPJL (recombination signal binding protein for immunoglobulin kappa J region like)
- EDN3 (endothelin 3)
- SST (somatostatin)
- PRSS3P5 (PRSS3 pseudogene 5)
- GPR119 (G protein-coupled receptor 119)
- SYCN (syncollin)
- AQP12B (aquaporin 12B)
- CFC1 (cryptic, EGF-CFC family member 1)
- PTPRN (protein tyrosine phosphatase receptor type N)
- INSM1 (INSM transcriptional repressor 1)
- NEUROD1 (neuronal differentiation 1)
- ABCC8 (ATP binding cassette subfamily C member 8)
- UCN3 (urocortin 3)
- CRYBA2 (crystallin beta A2)
- PNLIP (pancreatic lipase)
- CTRB2 (chymotrypsinogen B2)
- RFX6 (regulatory factor X6)
- ADCYAP1 (adenylate cyclase activating polypeptide 1)
- CLPS (colipase)
- NPM1P47 (nucleophosmin 1 pseudogene 47)
- TAAR1 (trace amine associated receptor 1)
- PPY (pancreatic polypeptide)
- TM4SF4 (transmembrane 4 L six family member 4)
- AVPR1B (arginine vasopressin receptor 1B)
- CELA2A (chymotrypsin like elastase 2A)
- SLC38A8 (solute carrier family 38 member 8)
- NKX6-1 (NK6 homeobox 1)
- GPR148 (G protein-coupled receptor 148)
- INS (insulin)
- AQP8 (aquaporin 8)
- FOXA3 (forkhead box A3)
- REG1CP (regenerating family member 1 gamma, pseudogene)
- PLA2G1B (phospholipase A2 group IB)
- CPB1 (carboxypeptidase B1)
- REG1A (regenerating family member 1 alpha)
- TMEM61 (transmembrane protein 61)
- SCGN (secretagogin, EF-hand calcium binding protein)
- KCNK16 (potassium two pore domain channel subfamily K member 16)
- NR0B1 (nuclear receptor subfamily 0 group B member 1)
- INS-IGF2 (INS-IGF2 readthrough)
- HEPACAM2 (HEPACAM family member 2)
- IAPP (islet amyloid polypeptide)
- PYY (peptide YY)
- MTNR1B (melatonin receptor 1B)
- SCG2 (secretogranin II)
- CTRB1 (chymotrypsinogen B1)
- CPA1 (carboxypeptidase A1)
- GC (GC vitamin D binding protein)
- REG1B (regenerating family member 1 beta)
- CEACAM7 (CEA cell adhesion molecule 7)
- REG3A (regenerating family member 3 alpha)
- REG3G (regenerating family member 3 gamma)
- SPINK1 (serine peptidase inhibitor Kazal type 1)
- CHGA (chromogranin A)
- PRSS2 (serine protease 2)
- FEV (FEV transcription factor, ETS family member)
- RNF186 (ring finger protein 186)
- CPA2 (carboxypeptidase A2)
- BRS3 (bombesin receptor subtype 3)
- SCG5 (secretogranin V)
- TTR (transthyretin)
- PNLIPRP2 (pancreatic lipase related protein 2 (gene/pseudogene))
- AKAIN1 (A-kinase anchor inhibitor 1)
- NKX2-2 (NK2 homeobox 2)
- GAST (gastrin)
- SCGB2A1 (secretoglobin family 2A member 1)
- CDK5R2 (cyclin dependent kinase 5 regulatory subunit 2)
- SYNGR4 (synaptogyrin 4)
- G6PC2 (glucose-6-phosphatase catalytic subunit 2)
- SLC30A8 (solute carrier family 30 member 8)
- GHSR (growth hormone secretagogue receptor)
- CFC1B (cryptic, EGF-CFC family member 1B)
- MUC13 (mucin 13, cell surface associated)
- KIRREL2 (kirre like nephrin family adhesion molecule 2)
- C22orf42 (chromosome 22 open reading frame 42)
- PPY2P (pancreatic polypeptide 2, pseudogene)
- RXFP3 (relaxin family peptide receptor 3)
- ISL1 (ISL LIM homeobox 1)
- CHGB (chromogranin B)
- KLK1 (kallikrein 1)
- CRH (corticotropin releasing hormone)
- PTF1A (pancreas associated transcription factor 1a)
- CRP (C-reactive protein)
- PRSS3P2 (PRSS3 pseudogene 2)
- GPR142 (G protein-coupled receptor 142)
- GJD2 (gap junction protein delta 2)
- ZYG11AP1 (zyg-11 family member A, cell cycle regulator pseudogene 1)
- CASR (calcium sensing receptor)
- GLP1R (glucagon like peptide 1 receptor)

Gene set: PP cell:Pancreas
